Organism: Mus musculus
Source: MSigDB 2026.2.Mm, GO biological process

Members (71):
- Akt1 (Akt serine/threonine kinase 1)
- Akt1s1 (AKT1 substrate 1)
- Alg13 (asparagine-linked glycosylation 13)
- Atm (ataxia telangiectasia mutated)
- Atxn3 (ataxin 3)
- Btrc (beta-transducin repeat containing protein)
- Castor1 (cytosolic arginine sensor for mTORC1 subunit 1)
- Castor2 (cytosolic arginine sensor for mTORC1 subunit 2)
- Csnk1a1 (casein kinase 1, alpha 1)
- Cul1 (cullin 1)
- Cul3 (cullin 3)
- Depdc5 (DEP domain containing 5)
- Deptor (DEP domain containing MTOR-interacting protein)
- Gabarap (gamma-aminobutyric acid receptor associated protein)
- Gpr155 (G protein-coupled receptor 155)
- Itfg2 (integrin alpha FG-GAP repeat containing 2)
- Kics2 (KICSTOR subunit 2)
- Klhl22 (kelch-like 22)
- Kptn (kaptin)
- Mapk3 (mitogen-activated protein kinase 3)
- Mat2a (methionine adenosyltransferase 2A)
- Mtor (mechanistic target of rapamycin kinase)
- Nlk (nemo like kinase)
- Npc1 (NPC intracellular cholesterol transporter 1)
- Nprl2 (NPR2 like, GATOR1 complex subunit)
- Nprl3 (nitrogen permease regulator-like 3)
- Otub1 (OTU domain, ubiquitin aldehyde binding 1)
- Otud7b (OTU domain containing 7B)
- Peli1 (pellino 1)
- Pim1 (Pim1, proto-oncogene, serine/threonine kinase)
- Prkaa1 (protein kinase, AMP-activated, alpha 1 catalytic subunit)
- Prkaa2 (protein kinase, AMP-activated, alpha 2 catalytic subunit)
- Prkaca (protein kinase, cAMP dependent, catalytic, alpha)
- Prkacb (protein kinase, cAMP dependent, catalytic, beta)
- Prmt1 (protein arginine N-methyltransferase 1)
- Psenen (presenilin enhancer gamma secretase subunit)
- Pten (phosphatase and tensin homolog)
- Rbx1 (ring-box 1)
- Rnf152 (ring finger protein 152)
- Rnf167 (ring finger protein 167)
- Rps6kb1 (ribosomal protein S6 kinase B1)
- Samtor (S-adenosylmethionine sensor upstream of mTORC1)
- Sar1a (secretion associated Ras related GTPase 1A)
- Sar1b (secretion associated Ras related GTPase 1B)
- Sesn1 (sestrin 1)
- Sesn2 (sestrin 2)
- Sesn3 (sestrin 3)
- Sirt1 (sirtuin 1)
- Spaar (small regulatory polypeptide of amino acid response)
- Src (src proto-oncogene, non-receptor tyrosine kinase)
- Srms (src-related kinase lacking C-terminal regulatory tyrosine and N-terminal myristylation sites)
- Stambpl1 (STAM binding protein like 1)
- Sting1 (stimulator of interferon response cGAMP interactor 1)
- Stk11 (serine/threonine kinase 11)
- Syk (spleen tyrosine kinase)
- Szt2 (SZT2 subunit of KICSTOR complex)
- Tbc1d7 (TBC1 domain family, member 7)
- Tbk1 (TANK-binding kinase 1)
- Tsc1 (TSC complex subunit 1)
- Tsc2 (TSC complex subunit 2)
- Tulp3 (TUB like protein 3)
- Ube2d1 (ubiquitin-conjugating enzyme E2D 1)
- Ube2n (ubiquitin-conjugating enzyme E2N)
- Ube2w (ubiquitin-conjugating enzyme E2W (putative))
- Ube3a (ubiquitin protein ligase E3A)
- Usp4 (ubiquitin specific peptidase 4)
- Usp7 (ubiquitin specific peptidase 7)
- Vhl (von Hippel-Lindau tumor suppressor)
- Wdr24 (WD repeat domain 24)
- Ywhag (tyrosine 3-monooxygenase/tryptophan 5-monooxygenase activation protein, gamma polypeptide)
- Ywhaz (tyrosine 3-monooxygenase/tryptophan 5-monooxygenase activation protein, zeta polypeptide)

Gene list: GOBP_NEGATIVE_REGULATION_OF_TORC1_SIGNALING
negative regulation of TORC1 signaling
Exact source: GO:1904262
